# GZMK+ T cell, Bile duct, Cholangiocarcinoma

Organism: Homo sapiens
Source: CellMarker 2.0
Tissue: Bile duct
Condition: Cholangiocarcinoma

Marker genes (11):
- CD3D (CD3 delta subunit of T-cell receptor complex): experiment (PMID 33841428)
- CD69 (CD69 molecule): experiment (PMID 33841428)
- CD8A (CD8 subunit alpha): experiment (PMID 33841428)
- CD8B (CD8 subunit beta): experiment (PMID 33841428)
- GZMA (granzyme A): experiment (PMID 33841428)
- GZMH (granzyme H): experiment (PMID 33841428)
- GZMK (granzyme K): experiment (PMID 33841428)
- IFNG (interferon gamma): experiment (PMID 33841428)
- IL14R: experiment (PMID 33841428)
- LAG3 (lymphocyte activating 3): experiment (PMID 33841428)
- PRF9: experiment (PMID 33841428)

Papers: PNOC Expressed by B Cells in Cholangiocarcinoma Was Survival Related and LAIR2 Could Be a T Cell Exhaustion Biomarker in Tumor Microenvironment: Characterization of Immune Microenvironment Combining Single-Cell and Bulk Sequencing Technology. Frontiers in immunology 2021 (PMID 33841428)
